Gene set: Increased Susceptibility To Parasitic Infection MP:0005027
Species: Mus musculus
Database: Enrichr library MGI Mammalian Phenotype Level 4 2024
Set type: genes associated with a phenotype
Resource: http://www.informatics.jax.org/

Genes (83):
Ahnak, Apoe, Aqp4, Bcl3, CCL13, Ccr1, Cd24a, Cd4, Cd44, Ciita, Clec10a, Csf2, Ctnnb1, Cxcr2, Dusp4, Ebi3, Fas, Fcer1g, Flt3l, Gbp2b, Rgs16, Gnai2, HLA-DQB1, Hmox1, Ier3,
Ifng, Ifngr1, IGHA1, Ighm, Il10, Il12a, Il12b, Il13, Il15, Il17rb, Il18, Il27ra, Il3, Il31ra, Il33, Il4, Il4ra, Il5, Il5ra, Il6, Il6st, Il9, Irgm1, Itgb7, Itpkb,
Jchain, Kit, Lepr, Lgals3, Lta, Ltb, Lyst, Map3k14, MBL1P, Mif, Muc5ac, Nfatc2ip, Nfkb2, Nos2, Otc, Pdcd1lg2, Pigr, Plau, Pou2af1, Prf1, Ptafr, Sdc1, Selenop, Sh2d1a, Slamf1,
Stat6, Tbx21, Tnf, Tnfrsf1a, Tnfrsf1b, Tpsab1, Txk, Zbtb46
